# heme biosynthetic process

Organism: Gallus gallus
Source: Gene Ontology annotations
Aspect: biological process
Evidence codes: IBA biological aspect of ancestor; IEA electronic annotation; ISS sequence or structural similarity

The chemical reactions and pathways resulting in the formation of heme, any compound of iron complexed in a porphyrin (tetrapyrrole) ring, from less complex precursors.

Genes annotated directly (7):
- ALAS1 (5'-aminolevulinate synthase 1): involved in, IBA
- CPOX (coproporphyrinogen oxidase): involved in, IBA; IEA
- FECH (ferrochelatase): involved in, IEA; IBA; ISS
- HMBS (hydroxymethylbilane synthase): involved in, IBA; IEA
- PGRMC1 (progesterone receptor membrane component 1): involved in, ISS; IEA
- PPOX (protoporphyrinogen oxidase): involved in, IBA; IEA
- UROD (uroporphyrinogen decarboxylase): involved in, IBA

Genes annotated directly: involved in, IEA (5):
A0A8V0YWF9, ABCB10, COX10, TATDN3, UROS

Further genes annotated to more specific terms (1):
- COX15 (COX15, cytochrome c oxidase assembly homolog)

Identifier: GO:0006783
Synonyms: haem biosynthesis; haem biosynthetic process; heme anabolism; heme biosynthesis; heme formation; heme synthesis
Parent terms: is a porphyrin-containing compound biosynthetic process; is a heme metabolic process; is a pigment biosynthetic process
Child terms with annotated genes: heme A biosynthetic process (7); heme B biosynthetic process (7)
